Organism: Rattus norvegicus
Source: miEAA, miRWalk Organs mature

microRNAs (3):
rno-miR-29a-3p, rno-miR-29b-3p, rno-miR-29c-3p

microRNA set: Adipocytes
